Relations of Homo sapiens EIF2B3 in curated interaction databases, through Pathway Commons

EIF2B3 interacts with ABCF1 (BioGRID) [PMID 22863883]; BAP1 (BioGRID) [PMID 35446349]; BCL2L14 (IntAct/BioGRID) [PMID 30833792]; BTC (BioGRID) [PMID 33961781]; BTNL9 (BioGRID) [PMID 33961781]; C3orf18 (BioGRID) [PMID 33961781]; C9orf78 (BioGRID) [PMID 35241646]; CA14 (IntAct/BioGRID) [PMID 26186194, 28514442, 33961781]; CACNG4 (BioGRID) [PMID 33961781]; CCNF (BioGRID) [PMID 36114006]; CD226 (BioGRID) [PMID 33961781]; CD4 (IntAct/BioGRID) [PMID 28514442]; CD70 (IntAct/BioGRID) [PMID 28514442, 33961781]; CD74 (IntAct/BioGRID) [PMID 30833792]; CDC42 (IntAct/BioGRID) [PMID 26496610]; CDK5RAP2 (IntAct) [PMID 35709258]; CLEC2B (BioGRID) [PMID 33961781]; COMTD1 (BioGRID) [PMID 33961781]; CSNK2A1 (BioGRID) [PMID 35831314]; CUL3 (BioGRID) [PMID 35563538]; DDRGK1 (BioGRID) [PMID 32807901]; DDX1 (BioGRID) [PMID 22863883]; DEPTOR (BioGRID) [PMID 35216969]; DHX9 (BioGRID) [PMID 22863883]; DIMT1 (BioGRID) [PMID 22863883].
EIF2B3 interacts with DUSP3 (BioGRID) [PMID 28675297]; ECH1 (IntAct/BioGRID) [PMID 26186194, 28514442, 33961781]; EDC4 (BioGRID) [PMID 22863883]; EFNB1 (BioGRID) [PMID 33961781]; EGFR (IntAct/BioGRID) [PMID 15657067, 23956138, 24797263, 25754235]; EGLN3 (BioGRID) [PMID 26972000]; EIF2B1 (IntAct/BioGRID) [PMID 17353931, 26344197, 27173435, 28514442, 29599245, 31048492 and 2 more]; EIF2B2 (IntAct/BioGRID) [PMID 22863883, 22939629, 26344197, 27173435, 28514442, 29599245 and 3 more]; EIF2B4 (IntAct/BioGRID) [PMID 22939629, 26344197, 27173435, 29599245, 31048492, 35831314]; EIF2B5 (IntAct/BioGRID) [PMID 10858531, 22939629, 26344197, 29599245, 31048492, 33961781 and 1 more]; EIF2S1 (IntAct/HPRD) [PMID 16288713, 31048492]; EIF2S2 (HPRD) [PMID 16288713]; EIF2S3 (IntAct/BioGRID) [PMID 31048492, 35271311]; EIF3C (BioGRID) [PMID 22863883, 26344197]; EIF5 (BioGRID) [PMID 35271311]; ENTPD2 (BioGRID) [PMID 33961781]; EPHA1 (IntAct/BioGRID) [PMID 28514442, 33961781]; EXD2 (BioGRID) [PMID 32877691]; FBXO32 (BioGRID) [PMID 33462405]; FBXO6 (BioGRID) [PMID 22268729]; FGF14 (BioGRID) [PMID 33961781]; FKBP3 (BioGRID) [PMID 22863883]; FLII (BioGRID) [PMID 22863883]; FZD10 (IntAct/BioGRID) [PMID 28514442, 33961781]; G3BP1 (BioGRID) [PMID 22863883].
EIF2B3 interacts with GCH1 (BioGRID) [PMID 33961781]; GOLM1 (IntAct/HPRD) [PMID 16169070]; GPR17 (BioGRID) [PMID 33961781]; GPR183 (IntAct/BioGRID) [PMID 26186194, 28514442, 33961781]; GYPB (IntAct/BioGRID) [PMID 28514442, 33961781]; HNRNPA1 (BioGRID) [PMID 25324306]; HNRNPM (BioGRID) [PMID 22863883]; HNRNPU (BioGRID) [PMID 22863883]; HTR2C (IntAct/BioGRID) [PMID 28514442]; IGF2BP3 (BioGRID) [PMID 22863883]; ILF2 (BioGRID) [PMID 22863883]; JUN (IntAct) [PMID 25609649]; LMBR1L (BioGRID) [PMID 31073040]; LRRC59 (BioGRID) [PMID 32788342]; LRRK2 (IntAct) [PMID 31046837]; MAP1LC3B (BioGRID) [PMID 31006538]; MRE11 (BioGRID) [PMID 22863883]; MYC (BioGRID) [PMID 29467282]; NDUFB8 (IntAct/BioGRID/HPRD) [PMID 16169070]; NECTIN4 (IntAct/BioGRID) [PMID 26186194, 28514442, 33961781]; NELFB (BioGRID) [PMID 22863883]; NMT1 (BioGRID) [PMID 22863883]; NR2C2 (BioGRID) [PMID 30463901]; OPN3 (IntAct/BioGRID) [PMID 26186194, 28514442, 33961781]; P2RX4 (IntAct/BioGRID) [PMID 26186194, 28514442, 33961781].
EIF2B3 interacts with P2RY6 (IntAct/BioGRID) [PMID 30833792]; PACC1 (IntAct/BioGRID) [PMID 28514442, 33961781]; PIP4P1 (BioGRID) [PMID 33961781]; PIP4P2 (BioGRID) [PMID 33961781]; PLD1 (BioGRID) [PMID 35007762]; PLD6 (BioGRID) [PMID 35007762]; PLEKHA4 (BioGRID) [PMID 31091453]; PNKD (BioGRID) [PMID 26186194]; PRKN (BioGRID) [PMID 35256949, 35509820]; PTAFR (BioGRID) [PMID 33961781]; PTGER3 (IntAct/BioGRID) [PMID 26186194, 28514442, 33961781]; QARS1 (BioGRID) [PMID 22863883]; RFC4 (BioGRID) [PMID 22863883]; RTCB (BioGRID) [PMID 22863883]; RTRAF (BioGRID) [PMID 22863883]; SCN2B (BioGRID) [PMID 26186194]; SEC62 (BioGRID) [PMID 33961781]; SIGLECL1 (IntAct/BioGRID) [PMID 28514442, 33961781]; SIRT1 (BioGRID) [PMID 35831314]; SLC15A3 (IntAct/BioGRID) [PMID 30833792]; SMDT1 (IntAct/BioGRID) [PMID 27173435]; SPN (IntAct/BioGRID) [PMID 26186194, 28514442, 33961781]; STC2 (IntAct/BioGRID/HPRD) [PMID 16169070]; STX12 (IntAct/BioGRID) [PMID 26186194, 28514442, 33961781]; SYT1 (IntAct/BioGRID) [PMID 28514442, 33961781].
EIF2B3 interacts with SYT2 (BioGRID) [PMID 33961781]; TACSTD2 (BioGRID) [PMID 33961781]; TIPARP (BioGRID) [PMID 35439318]; TNFSF13B (IntAct/BioGRID) [PMID 30833792]; TNFSF14 (BioGRID) [PMID 33961781]; TOP3B (BioGRID) [PMID 35748872]; TPST2 (BioGRID) [PMID 33961781]; TRIM67 (BioGRID) [PMID 36215168]; TULP3 (BioGRID) [PMID 33187986]; UNC93B1 (IntAct/BioGRID) [PMID 30833792]; UXS1 (IntAct/BioGRID) [PMID 28514442, 33961781]; VIRMA (BioGRID) [PMID 29507755]; VPS72 (BioGRID) [PMID 35831314]; VTI1B (IntAct/BioGRID) [PMID 26186194, 28514442, 33961781]; XPO1 (BioGRID) [PMID 26673895]; YBX3 (BioGRID) [PMID 22863883]; ZDHHC5 (IntAct) [PMID 31402609]; ZRANB1 (BioGRID) [PMID 35944360]; ZWINT (IntAct/BioGRID) [PMID 26496610].
EIF2B3 is in a complex with EIF2B1 (CORUM) [PMID 24532666]; EIF2B2 (CORUM) [PMID 24532666]; EIF2B4 (CORUM) [PMID 24532666]; EIF2B5 (CORUM) [PMID 24532666].